Phenotype: abnormal cerebellar plate morphology
Species: Mus musculus
Database: Mouse Genome Informatics, Mammalian Phenotype annotations of single-gene genotypes
Description: any structural anomaly of the embryonic pseudostratified epithelium of the fourth cerebellar ventricle that eventually forms the vermis and ventral neuroepithelium
Identifier: MP:0000856
Parent terms: is a abnormal cerebellum development

Genes whose perturbation gives this phenotype (3):
- Erbb3 (erb-b2 receptor tyrosine kinase 3): Erbb3<tm1Gne>/Erbb3<tm1Gne> PMID:9362461
- Frs2 (fibroblast growth factor receptor substrate 2): Frs2<tm1Schl>/Frs2<tm1Schl> PMID:16239343
- Zfp423 (zinc finger protein 423): Zfp423<Gt(XB409)Byg>/Zfp423<Gt(XB409)Byg> PMID:17524391
